# primary ciliary dyskinesia 24

Organism: Homo sapiens
Source: Alliance of Genome Resources disease annotations
Evidence codes: IAGP association of genotype and phenotype

A primary ciliary dyskinesia that is characterized by autosomal recessive inheritance with sinopulmonary infection and subfertility and has material basis in homozygous or compound heterozygous mutation in the RSPH1 gene on chromosome 21q22.

Associated genes (1):
- RSPH1 (radial spoke head component 1): implicated, IAGP

Identifier: DOID:0110628
Synonyms: CILD24; CILIARY DYSKINESIA, PRIMARY, 24, WITHOUT SITUS INVERSUS; RSPH1-RELATED CONDITION
Parent terms: is a primary ciliary dyskinesia
